Organism: Homo sapiens
Source: Harmonizome dataset COMPARTMENTS Text-mining Protein Localization Evidence Scores
Set type: cellular component
Association: protein-cellular component associations from automated text-mining of biomedical literature
Measurement: association by text-mining

Genes (38):
WDR12, UTP18, UTP6, PES1, UTP4, WDR43, UTP15, BOP1, UTP20, DCAF13, NOL10, RRP36, BMS1, UTP23, PDCD11, PWP1, RRP8, NAT10, TBL3, TSR2, WDR46, RCL1, NHP2, XRN2, POLI,
MRPL13, RPS18P12, RPS18, UBTF, EEF2K, RPL13A, RPS19, TP53, DDX19B, GOLPH3, EMG1, NUCLEOLIN, EIF4EBP1

Set: 90s preribosome
A large ribonucleoprotein complex considered to be the earliest preribosomal complex. In S. cerevisiae, it has a size of 90S and consists of the 35S pre-rRNA, early-associating ribosomal proteins most of which are part of the small ribosomal subunit, the U3 snoRNA and associated proteins. (Gene Ontology, GO_0030686)
